Organism: Homo sapiens
Source: Harmonizome dataset GeneRIF Biological Term Annotations
Set type: biological term
Association: gene-biological term associations from literature-supported statements describing functions of genes
Measurement: association by literature curation

Genes (18):
ABCB1 CES1 CES2 CES3 CYP2C19 CYP2C8 CYP3A5 HP IFNB1 KLF10 MGMT NR3C1 NR3C2 PON1 PPARA SHBG SLC5A2 SLCO1B3

Set: pharmacogenomic
